Organism: Homo sapiens
Source: Human Protein Atlas (part 3 of 4)

Genes, continued:
- MAP2: (cell type enhanced, 1295.2 nCPM)
- MYEF2 (myelin expression factor 2): (cell type enhanced, 277.2 nCPM)
- PTPRK: (group enriched, 1524.9 nCPM)
- SURF6: (cell type enhanced, 13.4 nCPM)
- CRELD1: (group enriched, 42.5 nCPM)
- CXXC4: (cell type enhanced, 83.1 nCPM)
- ADCY2: (cell type enhanced, 1338.0 nCPM)
- TRIM69: (cell type enhanced, 24.3 nCPM)
- APOC2: (cell type enriched, 296.3 nCPM)
- TMEM47: (cell type enhanced, 177.2 nCPM)
- RIPK3 (receptor interacting serine/threonine kinase 3): (cell type enhanced, 4.2 nCPM)
- MAN2A1: (cell type enriched, 2075.1 nCPM)
- ETV1: (cell type enhanced, 260.0 nCPM)
- SERPINI1: (cell type enhanced, 171.3 nCPM)
- SYNJ2: (cell type enhanced, 615.9 nCPM)
- ASTN2: (cell type enhanced, 2079.4 nCPM)
- GPR37: (cell type enriched, 787.4 nCPM)
- UBE2F: (cell type enhanced, 84.9 nCPM)
- DLG2: (cell type enhanced, 4673.4 nCPM)
- TAFA5: (cell type enhanced, 195.3 nCPM)
- KCNE5: (group enriched, 13.4 nCPM)
- PRRT2: (group enriched, 63.6 nCPM)
- ROGDI (rogdi atypical leucine zipper): (cell type enhanced, 94.9 nCPM)
- SLC25A48: (cell type enhanced, 158.4 nCPM)
- PNMA2: (cell type enhanced, 40.8 nCPM)
- TPPP: (cell type enhanced, 125.0 nCPM)
- HPCAL4: (cell type enhanced, 9.6 nCPM)
- PCNX2: (cell type enhanced, 601.4 nCPM)
- RHBDF2: (cell type enhanced, 321.0 nCPM)
- KIZ: (cell type enhanced, 298.8 nCPM)
- CDH24: (cell type enhanced, 14.4 nCPM)
- PRRX1: (cell type enhanced, 446.9 nCPM)
- ZSWIM5: (cell type enhanced, 322.7 nCPM)
- SLITRK2: (cell type enriched, 249.8 nCPM)
- FBN3: (cell type enhanced, 28.6 nCPM)
- NUP42: (cell type enhanced, 215.9 nCPM)
- MERTK: (cell type enhanced, 378.9 nCPM)
- ITGB8 (integrin subunit beta 8): (cell type enhanced, 1417.8 nCPM)
- ZNF467: (cell type enhanced, 68.2 nCPM)
- NME2: (cell type enhanced, 38.5 nCPM)
- MOB3B: (cell type enhanced, 639.3 nCPM)
- CADM4: (cell type enhanced, 99.3 nCPM)
- FCHO1: (cell type enhanced, 70.5 nCPM)
- TMEM151A: (cell type enhanced, 88.8 nCPM)
- ZHX3: (cell type enhanced, 769.4 nCPM)
- SNAP25: (cell type enhanced, 298.6 nCPM)
- TNFRSF6B: (group enriched, 8.5 nCPM)
- MTMR9: (group enriched, 56.4 nCPM)
- FAM171A2: (cell type enriched, 143.8 nCPM)
- GRM5 (glutamate metabotropic receptor 5): (group enriched, 1160.3 nCPM)
- STX16: (group enriched, 53.4 nCPM)
- MGAT5B: (cell type enhanced, 56.3 nCPM)
- ERMAP: (cell type enhanced, 85.2 nCPM)
- SCN11A (sodium voltage-gated channel alpha subunit 11): (cell type enhanced, 48.9 nCPM)
- SOX1: (cell type enhanced, 1.1 nCPM)
- TRIM59: (cell type enriched, 390.1 nCPM)
- GFRA1 (GDNF family receptor alpha 1): (cell type enhanced, 419.3 nCPM)
- RASAL3 (RAS protein activator like 3): (cell type enhanced, 60.6 nCPM)
- DGKZ: (cell type enhanced, 249.8 nCPM)
- DUSP14: (cell type enhanced, 5.1 nCPM)
- NRSN1: (group enriched, 77.9 nCPM)
- KIF5C (kinesin family member 5C): (cell type enhanced, 271.5 nCPM)
- KCTD16: (cell type enhanced, 491.9 nCPM)
- DRC11: (cell type enhanced, 369.9 nCPM)
- KBTBD4: (group enriched, 7.7 nCPM)
- SLC37A2: (cell type enhanced, 40.6 nCPM)
- CDRT4: (group enriched, 74.8 nCPM)
- SIX3: (group enriched, 329.4 nCPM)
- VAMP2: (group enriched, 150.0 nCPM)
- ITGB4: (cell type enhanced, 309.7 nCPM)
- CSPG5: (group enriched, 318.5 nCPM)
- ELAVL3: (group enriched, 158.1 nCPM)
- PPP4R4: (group enriched, 79.6 nCPM)
- ADRA1A: (cell type enhanced, 432.3 nCPM)
- ATP10B: (group enriched, 888.9 nCPM)
- FOXN2: (cell type enhanced, 359.5 nCPM)
- KIF13A: (cell type enhanced, 1217.1 nCPM)
- NOVA2: (group enriched, 29.2 nCPM)
- LIN7A: (cell type enhanced, 257.8 nCPM)
- TTL: (cell type enhanced, 108.2 nCPM)
- FGFRL1: (cell type enhanced, 95.9 nCPM)
- ARHGAP24: (cell type enhanced, 4378.1 nCPM)
- PALD1: (cell type enhanced, 580.6 nCPM)
- PRIMA1: (cell type enhanced, 86.8 nCPM)
- CABP7: (cell type enhanced, 6.3 nCPM)
- OTULINL (OTU deubiquitinase with linear linkage specificity like): (cell type enhanced, 289.0 nCPM)
- ADARB2: (cell type enhanced, 1295.5 nCPM)
- TMEFF1: (group enriched, 308.7 nCPM)
- NHSL1: (cell type enhanced, 1135.1 nCPM)
- ALDOC: (group enriched, 106.1 nCPM)
- NIPA1 (NIPA magnesium transporter 1): (group enriched, 70.2 nCPM)
- GPR155: (cell type enhanced, 363.9 nCPM)
- TSEN34: (cell type enhanced, 10.3 nCPM)
- CACNG5: (group enriched, 53.8 nCPM)
- FOXD3: (cell type enhanced, 69.9 nCPM)
- COL23A1: (cell type enhanced, 420.9 nCPM)
- DAO: (group enriched, 132.8 nCPM)
- LTB4R: (cell type enhanced, 5.2 nCPM)
- SCD: (cell type enhanced, 541.0 nCPM)
- BIRC7 (baculoviral IAP repeat containing 7): (cell type enhanced, 53.0 nCPM)
- AHCYL2: (cell type enhanced, 1134.1 nCPM)
- TM6SF1 (transmembrane 6 superfamily member 1): (cell type enhanced, 216.0 nCPM)
- ADAM28: (cell type enhanced, 1136.4 nCPM)
- SORT1: (cell type enhanced, 612.1 nCPM)
- NXPE3: (cell type enhanced, 221.3 nCPM)
- OR52K1: (cell type enriched, 6.6 nCPM)
- OPALIN: (cell type enriched, 513.9 nCPM)
- CLDN23: (cell type enhanced, 1.9 nCPM)
- C12orf56 (chromosome 12 open reading frame 56): (cell type enhanced, 83.7 nCPM)
- WDR83OS: (group enriched, 14.8 nCPM)
- CNDP1: (cell type enriched, 739.1 nCPM)
- ROBO3: (cell type enhanced, 117.8 nCPM)
- SLC22A17: (cell type enhanced, 178.3 nCPM)
- CMTR2: (cell type enhanced, 54.7 nCPM)
- SEC14L5: (group enriched, 148.8 nCPM)
- EPOP: (cell type enhanced, 1.6 nCPM)
- GTF2H4: (group enriched, 9.0 nCPM)
- SLC6A11: (group enriched, 300.3 nCPM)
- ZNF23: (group enriched, 26.0 nCPM)
- BDH1: (cell type enhanced, 62.4 nCPM)
- TMEM240: (cell type enhanced, 19.2 nCPM)
- SYT11: (cell type enhanced, 214.6 nCPM)
- PPFIA2: (group enriched, 841.3 nCPM)
- OPCML: (group enriched, 5524.7 nCPM)
- THTPA: (cell type enhanced, 10.1 nCPM)
- SPICE1: (group enriched, 43.5 nCPM)
- PLAAT1: (cell type enhanced, 177.0 nCPM)
- NUDT3: (cell type enhanced, 697.1 nCPM)
- NTNG2: (group enriched, 113.2 nCPM)
- SULT1A3: (cell type enhanced, 6.5 nCPM)
- UNC80: (group enriched, 654.4 nCPM)
- FAM181A: (group enriched, 13.4 nCPM)
- FNBP4: (cell type enhanced, 156.5 nCPM)
- CDON: (cell type enhanced, 191.7 nCPM)
- GNAO1 (G protein subunit alpha o1): (cell type enhanced, 622.5 nCPM)
- STRADA: (cell type enhanced, 97.2 nCPM)
- QRFPR (pyroglutamylated RFamide peptide receptor): (cell type enhanced, 11.8 nCPM)
- NEUROG2 (neurogenin 2): (group enriched, 8.4 nCPM)
- CSMD3: (group enriched, 2465.0 nCPM)
- DLC1: (cell type enhanced, 1344.7 nCPM)
- DLGAP1: (cell type enhanced, 3341.3 nCPM)
- TUBB2B: (cell type enhanced, 679.0 nCPM)
- BATF3: (cell type enhanced, 25.5 nCPM)
- C11orf52: (group enriched, 1.5 nCPM)
- CTRL: (cell type enhanced, 6.5 nCPM)
- OMG: (cell type enhanced, 191.4 nCPM)
- ADAMTS6: (cell type enhanced, 185.0 nCPM)
- FSD1: (cell type enhanced, 16.1 nCPM)
- SOCS6: (cell type enriched, 554.2 nCPM)
- LPGAT1: (cell type enhanced, 662.6 nCPM)
- CTDNEP1: (cell type enhanced, 27.2 nCPM)
- TUT1: (cell type enhanced, 5.2 nCPM)
- SV2A: (cell type enhanced, 49.8 nCPM)
- GLDN: (group enriched, 606.7 nCPM)
- SEPTIN4: (group enriched, 936.7 nCPM)
- NYNRIN: (cell type enhanced, 51.7 nCPM)
- GLI2: (cell type enhanced, 188.4 nCPM)
- BLOC1S6: (cell type enhanced, 46.8 nCPM)
- KCNMB2: (group enriched, 2626.1 nCPM)
- GAP43: (group enriched, 70.7 nCPM)
- GASK1A (golgi associated kinase 1A): (cell type enhanced, 26.4 nCPM)
- ZNF100: (cell type enhanced, 93.6 nCPM)
- PAQR6: (cell type enhanced, 64.5 nCPM)
- RASA3: (cell type enhanced, 152.6 nCPM)
- DCLK1: (cell type enhanced, 844.1 nCPM)
- GPR158: (group enriched, 427.9 nCPM)
- TMEM200C: (cell type enhanced, 26.1 nCPM)
- GAS2L3: (cell type enhanced, 203.6 nCPM)
- AFF2: (cell type enhanced, 466.8 nCPM)
- OTUD7A: (group enriched, 671.7 nCPM)
- BRSK1: (cell type enhanced, 62.2 nCPM)
- GPX1: (cell type enhanced, 235.1 nCPM)
- NXPH1: (cell type enhanced, 1898.6 nCPM)
- KCNN3: (cell type enhanced, 478.6 nCPM)
- KCNJ10: (cell type enhanced, 109.5 nCPM)
- ZNRF2 (zinc and ring finger 2): (cell type enhanced, 410.2 nCPM)
- ATP8B4 (ATPase phospholipid transporting 8B4 (putative)): (cell type enhanced, 1156.7 nCPM)
- SYNGAP1: (group enriched, 56.7 nCPM)
- GPR17 (G protein-coupled receptor 17): (group enriched, 264.3 nCPM)
- CPZ: (cell type enhanced, 1.0 nCPM)
- KCTD8: (cell type enhanced, 649.2 nCPM)
- NPIPB3: (cell type enhanced, 5.2 nCPM)
- ADAMTSL3 (ADAMTS like 3): (cell type enhanced, 450.7 nCPM)
- ARHGEF10: (group enriched, 189.6 nCPM)
- SGTB: (cell type enhanced, 77.8 nCPM)
- SLC44A1: (group enriched, 3391.3 nCPM)
- ZNF710: (cell type enhanced, 539.9 nCPM)
- SLC1A1: (cell type enhanced, 398.4 nCPM)
- KLHL14: (cell type enhanced, 58.7 nCPM)
- C1QA (complement C1q A chain): (group enriched, 131.3 nCPM)
- UNC79: (group enriched, 397.8 nCPM)
- CHST11: (cell type enhanced, 1558.4 nCPM)
- BX664615.2: (group enriched, 5.5 nCPM)
- CTNNA3: (group enriched, 5017.4 nCPM)
- NHS: (cell type enhanced, 936.1 nCPM)
- ATM: (cell type enhanced, 697.0 nCPM)
- CX3CR1: (cell type enriched, 936.8 nCPM)
- PEX26: (group enriched, 23.3 nCPM)
- PRR5: (cell type enhanced, 47.1 nCPM)
- FKBP2: (cell type enhanced, 41.2 nCPM)
- IFT80: (group enriched, 238.6 nCPM)
- LRCH4: (cell type enhanced, 23.6 nCPM)
- COL8A1: (cell type enhanced, 891.6 nCPM)
- SIGLEC11: (cell type enriched, 29.8 nCPM)
- ADHFE1: (group enriched, 92.2 nCPM)
- LRP6: (group enriched, 185.7 nCPM)
- PDLIM2 (PDZ and LIM domain 2): (cell type enhanced, 17.2 nCPM)
- FOXB1: (cell type enhanced, 10.4 nCPM)
- ENSG00000279983: (cell type enhanced, 12.4 nCPM)
- ZIC5: (group enriched, 39.7 nCPM)
- SURF4: (group enriched, 41.0 nCPM)
- SLC5A11: (cell type enriched, 715.5 nCPM)
- CRYGN: (cell type enhanced, 2.8 nCPM)
- SLC39A2: (cell type enhanced, 18.2 nCPM)
- NOMO3: (cell type enhanced, 15.3 nCPM)
- PPP2R2B: (cell type enhanced, 6649.5 nCPM)
- LORICRIN: (cell type enhanced, 5.1 nCPM)
- RIPPLY2: (cell type enhanced, 10.2 nCPM)
- JMJD7: (group enriched, 4.0 nCPM)
- OGFRL1: (cell type enhanced, 321.6 nCPM)
- CHRND: (group enriched, 21.7 nCPM)
- GABBR1: (cell type enhanced, 307.7 nCPM)
- FTCDNL1: (cell type enhanced, 131.3 nCPM)
- PLXNB3: (cell type enriched, 71.4 nCPM)
- TMEM132E: (cell type enhanced, 17.6 nCPM)
- SSTR1: (cell type enhanced, 25.1 nCPM)
- HMX1: (cell type enriched, 18.6 nCPM)
- ADCYAP1R1: (group enriched, 151.5 nCPM)
- HECW1: (group enriched, 426.2 nCPM)
- NACAD: (cell type enhanced, 40.2 nCPM)
- WDR81: (cell type enhanced, 30.8 nCPM)
- ENPP2 (ectonucleotide pyrophosphatase/phosphodiesterase 2): (group enriched, 1108.0 nCPM)
- SCHIP1: (group enriched, 317.1 nCPM)
- RAPGEF6: (group enriched, 527.9 nCPM)
- TMEM132C: (group enriched, 806.3 nCPM)
- NEK3: (cell type enhanced, 121.7 nCPM)
- NFATC2: (cell type enhanced, 756.5 nCPM)
- RNF103: (cell type enhanced, 55.6 nCPM)
- CHRNB1: (cell type enhanced, 7.5 nCPM)
- LHX2: (group enriched, 290.5 nCPM)
- FUT9: (cell type enhanced, 1171.8 nCPM)
- PRICKLE4: (cell type enhanced, 1.4 nCPM)
- DLG1: (cell type enhanced, 2027.4 nCPM)
- TTPA: (cell type enhanced, 137.3 nCPM)
- MAP1B: (cell type enhanced, 728.0 nCPM)
- CHRM5: (cell type enhanced, 88.9 nCPM)
- PADI2: (cell type enhanced, 201.6 nCPM)
- PID1 (phosphotyrosine interaction domain containing 1): (cell type enhanced, 1037.6 nCPM)
- ZNF546: (cell type enhanced, 29.0 nCPM)
- MYRF: (cell type enhanced, 387.4 nCPM)
- NCAN (neurocan): (cell type enriched, 239.4 nCPM)
- KCNK13: (cell type enhanced, 266.2 nCPM)
- COL5A3: (cell type enhanced, 539.1 nCPM)
- C16orf96: (cell type enhanced, 14.2 nCPM)
- TRIM6: (cell type enhanced, 3.5 nCPM)
- NINJ2: (cell type enhanced, 173.4 nCPM)
- SLC15A4: (cell type enhanced, 261.5 nCPM)
- ENTREP2: (group enriched, 92.5 nCPM)
- SYT10: (cell type enhanced, 49.1 nCPM)
- ARNT2: (cell type enhanced, 377.8 nCPM)
- SAPCD2 (suppressor APC domain containing 2): (cell type enhanced, 46.1 nCPM)
- KCTD11: (cell type enhanced, 2.6 nCPM)
- PTEN: (cell type enhanced, 280.4 nCPM)
- CNTN1: (cell type enhanced, 1513.5 nCPM)
- GDF10: (group enriched, 44.7 nCPM)
- TMEM132D: (cell type enhanced, 834.5 nCPM)
- STOX1: (cell type enhanced, 155.1 nCPM)
- AKAP7: (cell type enhanced, 320.3 nCPM)
- ZBED11: (cell type enhanced, 51.5 nCPM)
- TPK1: (cell type enhanced, 250.4 nCPM)
- RTEL1: (cell type enhanced, 11.3 nCPM)
- PCSK2: (group enriched, 902.8 nCPM)
- PYGO1: (cell type enhanced, 93.6 nCPM)
- FOXI3: (cell type enhanced, 10.5 nCPM)
- PIK3R2: (group enriched, 18.4 nCPM)
- KIF26B: (cell type enhanced, 565.4 nCPM)
- C1QTNF3: (cell type enhanced, 39.6 nCPM)
- NEU1: (cell type enhanced, 9.2 nCPM)
- ANKIB1: (cell type enhanced, 684.0 nCPM)
- RBSN: (group enriched, 50.4 nCPM)
- LGR5: (cell type enhanced, 283.4 nCPM)
- NDRG4: (cell type enhanced, 254.6 nCPM)
- SLAIN1: (cell type enriched, 1223.5 nCPM)
- NIPA2: (cell type enhanced, 46.7 nCPM)
- KLHL8: (cell type enhanced, 595.5 nCPM)
- PMP2: (cell type enriched, 160.9 nCPM)
- PCDHGB3: (cell type enhanced, 1.1 nCPM)
- NGB (neuroglobin): (cell type enhanced, 10.0 nCPM)
- SLCO1A2: (group enriched, 530.1 nCPM)
- FRMD4A (FERM domain containing 4A): (cell type enhanced, 6042.4 nCPM)
- TIMM22: (cell type enhanced, 11.3 nCPM)
- TMEM121B: (cell type enhanced, 8.0 nCPM)
- CTTNBP2NL: (cell type enhanced, 346.1 nCPM)
- JAM2: (cell type enhanced, 150.5 nCPM)
- ENSG00000251357: (cell type enhanced, 4.1 nCPM)
- PXDNL: (cell type enhanced, 231.9 nCPM)
- CACFD1: (group enriched, 8.7 nCPM)
- ASAH2: (cell type enhanced, 23.9 nCPM)
- ARHGAP22: (cell type enriched, 1230.8 nCPM)
- SYK: (cell type enhanced, 686.5 nCPM)
- ENSG00000285526: (cell type enhanced, 4.2 nCPM)
- CACNG2: (group enriched, 70.8 nCPM)
- IFITM10: (group enriched, 31.1 nCPM)
- MPP2 (MAGUK p55 scaffold protein 2): (cell type enhanced, 62.6 nCPM)
- KIAA0408: (cell type enhanced, 29.4 nCPM)
- PTCH1: (group enriched, 406.1 nCPM)
- IRAG1: (cell type enhanced, 183.2 nCPM)
- CLVS1: (cell type enhanced, 200.3 nCPM)
- RAPGEF5: (cell type enhanced, 889.4 nCPM)
- EBF4: (cell type enhanced, 94.3 nCPM)
- TAFA2: (cell type enhanced, 691.8 nCPM)
- STK35: (cell type enhanced, 692.7 nCPM)
- ENSG00000203546: (cell type enhanced, 63.8 nCPM)
- IFRD1: (cell type enhanced, 83.4 nCPM)
- FER1L5: (cell type enhanced, 32.8 nCPM)
- KCTD1 (potassium channel tetramerization domain containing 1): (cell type enhanced, 494.4 nCPM)
- MTCL1: (cell type enhanced, 390.0 nCPM)
- TMEM235: (cell type enriched, 173.5 nCPM)
- PRSS35: (cell type enriched, 415.6 nCPM)
- LAMA2: (cell type enhanced, 4536.1 nCPM)
- PDZRN4: (cell type enhanced, 962.1 nCPM)
- INO80B: (cell type enhanced, 5.2 nCPM)
- SNX22: (cell type enhanced, 138.8 nCPM)
- FCGR2C: (group enriched, 13.2 nCPM)
- CH25H: (cell type enhanced, 100.6 nCPM)
- KIAA1549L: (cell type enhanced, 278.0 nCPM)
- GALNT10: (cell type enhanced, 783.1 nCPM)
- NDP: (group enriched, 88.7 nCPM)
- GRIA2 (glutamate ionotropic receptor AMPA type subunit 2): (group enriched, 1251.1 nCPM)
- CPNE6 (copine 6): (cell type enhanced, 29.2 nCPM)
- CHD4: (cell type enhanced, 83.4 nCPM)
- ADAM33: (cell type enhanced, 63.4 nCPM)
- TOMM6: (group enriched, 31.1 nCPM)
- VWC2: (group enriched, 257.9 nCPM)
- ZFHX4: (cell type enhanced, 406.4 nCPM)
- CALCRL: (cell type enhanced, 378.2 nCPM)
- AC145212.1: (group enriched, 126.8 nCPM)
- IFI30: (group enriched, 26.8 nCPM)
- PREX2: (cell type enhanced, 1909.3 nCPM)
- RGS21: (cell type enhanced, 17.0 nCPM)
- SLITRK5: (cell type enhanced, 84.0 nCPM)
- VRK2: (cell type enhanced, 494.8 nCPM)
- TVP23C: (group enriched, 118.4 nCPM)
- RASGRF1: (group enriched, 125.8 nCPM)
- C1orf232: (group enriched, 3.5 nCPM)
- LRRTM4: (group enriched, 4091.6 nCPM)
- FAM180B: (cell type enhanced, 3.6 nCPM)
- SOX8: (cell type enriched, 161.8 nCPM)
- SLC6A1: (group enriched, 287.7 nCPM)
- RNF5: (cell type enhanced, 13.9 nCPM)
- CABLES1: (cell type enhanced, 533.9 nCPM)
- FZD3: (cell type enhanced, 223.5 nCPM)
- GABRA3: (cell type enhanced, 73.8 nCPM)
- FEZF2: (cell type enhanced, 8.3 nCPM)
- SLC8A3: (cell type enhanced, 175.8 nCPM)
- CRYGA: (cell type enhanced, 1.3 nCPM)
- GAREM2: (cell type enriched, 52.3 nCPM)
- PCGF2: (group enriched, 18.5 nCPM)
- COL4A3: (cell type enhanced, 948.8 nCPM)
- SCN3A: (cell type enhanced, 384.6 nCPM)
- RNF229: (group enriched, 11.1 nCPM)
- LDLRAD4: (cell type enhanced, 1783.7 nCPM)
- PRRG1: (cell type enriched, 234.5 nCPM)
- PSD3: (cell type enhanced, 1487.7 nCPM)
- SLC33A1: (group enriched, 37.3 nCPM)
- KDR: (group enriched, 283.5 nCPM)
- AS3MT: (group enriched, 13.8 nCPM)
- ZIC1: (cell type enhanced, 619.8 nCPM)
- CYP26C1: (cell type enhanced, 12.7 nCPM)
- ANKFN1: (cell type enhanced, 339.8 nCPM)
- TTC9B: (group enriched, 41.8 nCPM)
- RAB40B: (cell type enhanced, 184.8 nCPM)
- MTSS2: (cell type enhanced, 468.7 nCPM)
- ADGRV1: (cell type enhanced, 3636.3 nCPM)
- GBX2: (group enriched, 4.1 nCPM)
- NPL: (cell type enhanced, 380.2 nCPM)
- CLN5 (CLN5 lysosomal BMP synthase): (cell type enhanced, 6.1 nCPM)
- BMP7: (cell type enhanced, 146.8 nCPM)
- SYT3: (cell type enhanced, 6.1 nCPM)
- RFTN2: (group enriched, 506.4 nCPM)
- TFEC: (cell type enhanced, 237.4 nCPM)
- PHYHIPL: (cell type enhanced, 804.8 nCPM)
- BCAS1: (group enriched, 1972.2 nCPM)
- LRRK1: (cell type enhanced, 643.8 nCPM)
- DOCK8 (dedicator of cytokinesis 8): (cell type enhanced, 2809.4 nCPM)
- ARL5A: (cell type enhanced, 284.5 nCPM)
- SORCS3: (group enriched, 592.7 nCPM)
- ZMAT3: (cell type enhanced, 187.5 nCPM)
- GPRASP2: (group enriched, 11.2 nCPM)
- ZNF354A: (cell type enhanced, 27.0 nCPM)
- IGSF8: (cell type enhanced, 127.0 nCPM)
- PLSCR4: (cell type enhanced, 306.1 nCPM)
- MAPK10: (cell type enhanced, 1652.4 nCPM)
- ST18: (cell type enriched, 4251.0 nCPM)
- ENSG00000285920: (group enriched, 5.6 nCPM)
- SLC29A3: (cell type enhanced, 75.3 nCPM)
- KYAT1: (group enriched, 54.8 nCPM)
- IQCJ: (group enriched, 36.0 nCPM)
- THBS4: (cell type enhanced, 131.7 nCPM)
- CTSO (cathepsin O): (group enriched, 52.1 nCPM)
- GAL3ST4: (cell type enriched, 84.6 nCPM)
- GPR62: (cell type enriched, 28.9 nCPM)
- RNF182: (cell type enhanced, 232.2 nCPM)
- LRIG1 (leucine rich repeats and immunoglobulin like domains 1): (cell type enhanced, 586.0 nCPM)
- KBTBD12 (kelch repeat and BTB domain containing 12): (cell type enhanced, 291.2 nCPM)
- ST6GALNAC3: (cell type enhanced, 2471.3 nCPM)
- SLC7A11: (cell type enhanced, 423.8 nCPM)
- CSRP2: (cell type enhanced, 381.7 nCPM)
- PHKA1: (cell type enhanced, 153.7 nCPM)
- SLC35F3: (cell type enhanced, 362.3 nCPM)
- CHAD (chondroadherin): (cell type enhanced, 14.8 nCPM)
- METRN: (group enriched, 595.1 nCPM)
- PCDHB4: (cell type enhanced, 14.1 nCPM)
- WNT3: (group enriched, 57.6 nCPM)
- TNIK: (cell type enhanced, 2107.1 nCPM)
- EDIL3 (EGF like and discoidin domains 3): (group enriched, 2348.9 nCPM)
- MGAT4C: (cell type enhanced, 1383.1 nCPM)
- GP1BB (glycoprotein Ib platelet subunit beta): (group enriched, 29.9 nCPM)
- MED22: (cell type enhanced, 8.2 nCPM)
- AGPAT5: (cell type enhanced, 83.0 nCPM)
- ZNF85: (cell type enhanced, 19.2 nCPM)
- MAP2K6 (mitogen-activated protein kinase kinase 6): (cell type enhanced, 652.2 nCPM)
- ESRRG: (cell type enhanced, 2711.2 nCPM)
- CLEC19A: (group enriched, 28.8 nCPM)
- ERF: (cell type enhanced, 3.7 nCPM)
- HCN2: (group enriched, 92.0 nCPM)
- UPP2: (cell type enhanced, 440.8 nCPM)
- ZNF280D: (cell type enhanced, 334.4 nCPM)
- UNC119: (cell type enhanced, 9.9 nCPM)
- TMEM221: (group enriched, 46.8 nCPM)
- NR0B1: (cell type enhanced, 18.8 nCPM)
- STMN4: (group enriched, 234.7 nCPM)
- NSF: (cell type enhanced, 76.0 nCPM)
- TSC22D4: (cell type enhanced, 441.2 nCPM)
- FIGN (fidgetin, microtubule severing factor): (cell type enhanced, 571.0 nCPM)
- ZNF497: (cell type enhanced, 5.0 nCPM)
- ACSL6: (group enriched, 4.2 nCPM)
- MBP: (group enriched, 4147.7 nCPM)
- PHLDB1: (cell type enhanced, 373.0 nCPM)
- CDH10: (group enriched, 829.3 nCPM)
- SEPTIN8: (cell type enhanced, 184.7 nCPM)
- TRIM22: (cell type enhanced, 187.9 nCPM)
- PLPPR4: (group enriched, 131.3 nCPM)
- P2RX7: (cell type enhanced, 350.2 nCPM)
- PPP1R3C: (cell type enhanced, 227.3 nCPM)
- LCAT: (group enriched, 306.4 nCPM)
- ENOX1: (cell type enhanced, 793.2 nCPM)
- CDK18 (cyclin dependent kinase 18): (cell type enriched, 552.9 nCPM)
- C1RL: (cell type enhanced, 29.0 nCPM)
- HAND2: (cell type enhanced, 158.3 nCPM)
- KCNMB1: (cell type enhanced, 137.5 nCPM)
- ENTREP3: (group enriched, 11.9 nCPM)
- TMEM35B: (cell type enhanced, 1.1 nCPM)
- SEMA6D: (cell type enhanced, 1265.4 nCPM)
- TLR7: (group enriched, 59.8 nCPM)
- CNMD: (cell type enriched, 108.5 nCPM)
- LAT: (cell type enhanced, 9.0 nCPM)
- DIP2B: (cell type enhanced, 1072.9 nCPM)
- GDF6: (cell type enhanced, 11.3 nCPM)
- STK32A: (cell type enriched, 844.6 nCPM)
- ATP1A2: (cell type enhanced, 895.8 nCPM)
- MARF1: (cell type enhanced, 57.3 nCPM)
- ATCAY: (cell type enhanced, 174.6 nCPM)
- RGL2: (cell type enhanced, 64.9 nCPM)
- PLEKHB1: (cell type enhanced, 320.4 nCPM)
- RNF43: (group enriched, 89.7 nCPM)
- KLHL5 (kelch like family member 5): (cell type enhanced, 371.0 nCPM)
- SERPINA3: (cell type enriched, 9.4 nCPM)
- PDE7B: (cell type enhanced, 2708.0 nCPM)
- B3GALT1 (beta-1,3-galactosyltransferase 1): (cell type enriched, 1520.3 nCPM)
- PIK3R6: (cell type enhanced, 45.0 nCPM)
- REEP2: (cell type enhanced, 37.0 nCPM)
- RASL12: (cell type enhanced, 63.8 nCPM)
- ERC2: (group enriched, 468.2 nCPM)
- SLC25A18: (group enriched, 345.2 nCPM)
- C1orf141: (cell type enhanced, 56.6 nCPM)
- STUM: (cell type enhanced, 66.5 nCPM)
- MFHAS1: (cell type enhanced, 168.3 nCPM)
- ABL2: (cell type enhanced, 418.4 nCPM)
- LYNX1: (cell type enhanced, 14.3 nCPM)
- TPCN2: (group enriched, 48.4 nCPM)
- NRG3 (neuregulin 3): (cell type enhanced, 5328.1 nCPM)
- RASGRP1: (cell type enhanced, 262.2 nCPM)
- KAT2B: (cell type enhanced, 760.0 nCPM)
- SEC14L6 (SEC14 like lipid binding 6): (cell type enhanced, 31.1 nCPM)
- KLHL32 (kelch like family member 32): (group enriched, 883.7 nCPM)
- BAALC: (cell type enhanced, 407.4 nCPM)
- PRTFDC1: (cell type enhanced, 139.8 nCPM)
- HYPK (huntingtin interacting protein K): (group enriched, 28.3 nCPM)
- BRINP1: (cell type enhanced, 322.4 nCPM)
- RGS7BP: (cell type enhanced, 85.1 nCPM)
- ZNF559: (group enriched, 65.4 nCPM)
- PAPLN: (cell type enhanced, 168.0 nCPM)
- GOLGA8N: (cell type enhanced, 7.8 nCPM)
- BCHE: (cell type enhanced, 244.6 nCPM)
- EDA2R: (cell type enhanced, 20.7 nCPM)
- RAX: (group enriched, 512.1 nCPM)
- KCNF1: (cell type enhanced, 31.4 nCPM)
- SPRY4: (cell type enhanced, 99.5 nCPM)
- KLRC2: (cell type enhanced, 49.9 nCPM)
- RANBP3L: (cell type enhanced, 559.3 nCPM)
- ZC2HC1B: (group enriched, 8.6 nCPM)
- TNFSF13: (group enriched, 27.8 nCPM)
- AQP4: (group enriched, 742.9 nCPM)
- CEP63: (cell type enhanced, 99.8 nCPM)
- ARAP2: (cell type enhanced, 986.5 nCPM)
- MIA: (cell type enhanced, 81.0 nCPM)
- DGKG: (cell type enhanced, 1728.3 nCPM)
- ZNF780B: (group enriched, 109.5 nCPM)
- PCDHA4: (cell type enhanced, 7.4 nCPM)
- MARCHF1: (cell type enhanced, 1945.9 nCPM)
- CSMD2: (group enriched, 543.9 nCPM)
- ZNF410: (cell type enhanced, 37.7 nCPM)
- TMEM229A: (cell type enhanced, 12.9 nCPM)
- STON1: (group enriched, 313.6 nCPM)
- VARS2: (group enriched, 20.3 nCPM)
- CLEC4A: (cell type enhanced, 15.1 nCPM)
- ZFP41: (group enriched, 7.6 nCPM)
- VASH1: (cell type enhanced, 225.7 nCPM)
- TGFBR1: (cell type enhanced, 420.0 nCPM)
- NPIPA7: (cell type enhanced, 1.3 nCPM)
- BIVM: (group enriched, 80.8 nCPM)
- DEFB109B (defensin beta 109B): (cell type enhanced, 2.6 nCPM)
- DIABLO: (group enriched, 19.1 nCPM)
- RYBP: (cell type enhanced, 592.0 nCPM)
- MAPK12: (cell type enhanced, 31.8 nCPM)
- GSTM5: (cell type enhanced, 148.3 nCPM)
- SEMA3C: (cell type enhanced, 893.4 nCPM)
- APOBEC3C: (cell type enhanced, 9.3 nCPM)
- BLOC1S5 (biogenesis of lysosomal organelles complex 1 subunit 5): (cell type enhanced, 5.1 nCPM)
- SPON1: (cell type enhanced, 558.9 nCPM)
- CD300A: (cell type enhanced, 53.2 nCPM)
- CCL3L3: (group enriched, 10.0 nCPM)
- POU3F4: (group enriched, 22.4 nCPM)
- LGI3: (cell type enhanced, 97.2 nCPM)
- METTL9: (cell type enhanced, 121.5 nCPM)
- RGS7 (regulator of G protein signaling 7): (cell type enhanced, 843.8 nCPM)
- KLF9: (cell type enhanced, 579.9 nCPM)
- NRL (neural retina leucine zipper): (group enriched, 9.3 nCPM)
- MAF: (cell type enhanced, 512.6 nCPM)
- H3C4: (cell type enriched, 1.5 nCPM)
- COL11A1: (cell type enhanced, 684.0 nCPM)
- NLGN4Y: (cell type enhanced, 1237.6 nCPM)
- EPHB6: (cell type enhanced, 137.0 nCPM)
- SHISA4: (cell type enhanced, 46.5 nCPM)
- SLC25A26: (cell type enhanced, 87.2 nCPM)
- ALDH1A1: (cell type enhanced, 1199.3 nCPM)
- ZNRF3: (cell type enhanced, 630.8 nCPM)
- PRSS50: (group enriched, 1.9 nCPM)
- PRELID3A: (cell type enhanced, 30.0 nCPM)
- MAP4K5 (mitogen-activated protein kinase kinase kinase kinase 5): (cell type enhanced, 906.8 nCPM)
- TLR10: (group enriched, 92.3 nCPM)
- SLX1A: (group enriched, 8.1 nCPM)
- FITM1: (cell type enhanced, 1.7 nCPM)
- SLC2A5: (cell type enhanced, 179.4 nCPM)
- CACNG4: (cell type enhanced, 284.4 nCPM)
- ABCB11: (group enriched, 138.6 nCPM)
- PYCR2: (cell type enhanced, 30.8 nCPM)
- NLGN1: (cell type enhanced, 5377.0 nCPM)
- ENPP5: (cell type enhanced, 205.7 nCPM)
- ZNF229: (group enriched, 14.9 nCPM)
- HAUS7: (cell type enhanced, 37.9 nCPM)
- LPAR1: (cell type enhanced, 855.9 nCPM)
- TAGLN3: (cell type enhanced, 94.2 nCPM)
- TMEM106A: (cell type enhanced, 69.4 nCPM)
- TEK (TEK receptor tyrosine kinase): (group enriched, 141.9 nCPM)
- ZNF883: (group enriched, 59.1 nCPM)
- EXOSC3: (cell type enhanced, 37.9 nCPM)
- VIPR2: (cell type enhanced, 147.6 nCPM)
- PTPDC1: (cell type enriched, 796.7 nCPM)
- RGPD6: (group enriched, 13.0 nCPM)
- GRAMD2B (GRAM domain containing 2B): (cell type enhanced, 656.8 nCPM)
- KCNH8: (cell type enhanced, 1012.7 nCPM)
- NUDT11: (cell type enhanced, 25.4 nCPM)
- CLASP2 (cytoplasmic linker associated protein 2): (cell type enhanced, 1707.4 nCPM)
- ZNF10: (group enriched, 67.0 nCPM)
- SLC9A6: (cell type enriched, 306.8 nCPM)
- TJAP1: (cell type enhanced, 121.0 nCPM)
- ZC3H11A: (group enriched, 179.2 nCPM)
- POLR2J3-UPK3BL2: (cell type enhanced, 1.2 nCPM)
- NPAS3: (cell type enhanced, 7383.8 nCPM)
- FOXD1: (cell type enhanced, 23.6 nCPM)
- FLI1 (Fli-1 proto-oncogene, ETS transcription factor): (cell type enhanced, 514.2 nCPM)
- HIP1R: (cell type enhanced, 255.7 nCPM)
- XNDC1N: (group enriched, 49.3 nCPM)
- ZNF222: (group enriched, 4.7 nCPM)
- TCEAL6: (cell type enhanced, 25.0 nCPM)
- SCG5: (cell type enhanced, 89.9 nCPM)
- IL11RA: (cell type enhanced, 24.6 nCPM)
- GJC1 (gap junction protein gamma 1): (cell type enhanced, 40.9 nCPM)
- ADIPOR2: (cell type enhanced, 457.2 nCPM)
- DNASE1L2: (cell type enhanced, 3.7 nCPM)
- ST8SIA1: (cell type enhanced, 486.0 nCPM)
- ITGBL1: (cell type enhanced, 281.1 nCPM)
- ARHGEF4: (cell type enhanced, 541.1 nCPM)
- UNC13C: (cell type enhanced, 337.4 nCPM)
- PILRB: (group enriched, 57.6 nCPM)
- GPRC5B: (cell type enhanced, 388.7 nCPM)
- SRSF6: (cell type enhanced, 130.2 nCPM)
- C2orf72: (cell type enhanced, 233.5 nCPM)
- ASAP3: (group enriched, 62.2 nCPM)
- CDH20: (group enriched, 2109.9 nCPM)
- ZNF285: (group enriched, 14.1 nCPM)
- PGM2L1: (cell type enhanced, 239.0 nCPM)

Gene class: Elevated expression in Glial cells (cell type group)
